GO term: BRCA1-BARD1 complex
Species: Gallus gallus
Database: Gene Ontology annotations
Description: A heterodimeric complex comprising BRCA1 and BARD1, which possesses ubiquitin ligase activity and is involved in genome maintenance, possibly by functioning in surveillance for DNA damage.
Identifier: GO:0031436
Parent terms: is a nuclear ubiquitin ligase complex
Aspect: cellular component
Evidence codes: IBA biological aspect of ancestor; IEA electronic annotation

Genes annotated directly (2):
- BARD1 (BRCA1 associated RING domain 1): part of, IBA; IEA
- BRCA1 (BRCA1 DNA repair associated): part of, IBA; IEA
